GO term: guanine transmembrane transport
Species: Rattus norvegicus
Database: Gene Ontology annotations
Description: The process in which guanine is transported across a membrane.
Identifier: GO:1903716
Parent terms: is a guanine transport; is a purine nucleobase transmembrane transport
Aspect: biological process
Evidence codes: IEA electronic annotation; ISO sequence orthology; ISS sequence or structural similarity

Genes annotated directly (4):
- Slc29a1 (solute carrier family 29 member 1): involved in, IEA; ISO
- Slc29a2 (solute carrier family 29 member 2): involved in, ISS; ISO
- Slc29a3 (solute carrier family 29 member 3): involved in, ISS; ISO
- Slc43a3 (solute carrier family 43, member 3): involved in, IEA
